# ZNF836 (zinc finger protein 836)

Organism: Homo sapiens
Source: ChEA3 tissue library, lung
Content: genes co-expressed with the factor in samples of this tissue

Co-expressed genes (300):
RP11-820K3.2, CACNA1A, CTD-2299E8.1, RP3-455H14.1, TTC39C, RP11-703I16.3, B3GAT2, NEK8, ZNF320, OR8B7P, LRRC4C, RP11-484L7.1, FGF12, ZNF280B, AC000367.1, HTATSF1P1, EEF1A1P31, PPM1N, WIPF3, SLC17A8, GPR83, PLD5, SPATA4, PLAG1, AC013470.6,
MYADML, THAP5, RSKR, MOGAT3, DCLRE1C, RP11-324H7.1, LYPD4, PRCP, COMP, KLHL30, SSH1, SPATA17, PCNX2, GCNT4, SLC2A4, CCNI2, PIGX, NOG, U2AF1L4, OR7E126P, RPS14P4, LLNLF-187D8.1, RPL21P135, RP11-334E6.2, HNRNPA1P40,
SLC35F1, ARID3A, RSRC1, FAM124A, GBP1P1, RBM22P2, PLEKHA3, SHROOM1, IL5RA, PCDHGA10, CT55, MEMO1, SLC36A2, ZNG1E, ENPP1, BROX, GPM6B, TRIM72, PDZD7, TRIM59, ZNF419, SLC60A2P1, ZNF268, NPAS3, CYCSP35,
RP5-994D16.11, RBFOX3, UBTFL8, RP1-34L19.1, SLC26A4, NR6A1, PRRT3, PRAMEF17, KXD1, RPL12P40, ZBTB20, NOX4, KLLN, RP11-123C21.2, CH17-39B16.5, PDE11A, SLC4A1, MTND5P27, AC091493.1, RP13-395E19.2, ZC2HC1C, BPNT1, RRN3P3, DPP6, FAM74A4,
ZSCAN4, MIXL1, SLITRK1, NKX3-1, ZNF570, CADPS, KCNJ3, RP11-451G4.2, DR1, NPM1P11, FBXL17, GUSBP9, ZNF969P, SP110, SLC30A7, AMER3, PPARA, RP11-480O10.2, AC136352.2, SMIM12, RAD52, MORN3, RP11-1198D22.1, RP11-503N18.5, UBTFL11,
EMX2, OR7E55P, COMMD4, STK33P1, SCN2B, ZNF333, KMT5AP1, GABBR2, ACVR2A, RP11-566K19.11, SDC3, PRXL2C, FADS3, HDHD3, FAM120A2P, LRRC19, CTD-2547E10.3, RNF122, ZNF546, FAM76A, GDPGP1, MIX23, AC078899.1, RP11-24B13.2, LPIN3,
PIAS2, RP11-697E2.7, CNOT9, SCYL3, RP4-569D19.5, SFI1, VDAC1P8, TNRC6B, FOXP2, GOLGA6L17P, TIPE1, RHD, SLC3A1, DPF3, KLHL34, FAABTP, RP4-791C19.1, RP11-1084J3.1, FAM234B, ITPRIPL1, GRIN2A, RGS9, RP11-175P19.2, RAB2B, CACNA1E,
SP9, METTL16, NEK5, RP11-462H3.2, KCNMB1, IL12RB1, CCNL1, RP11-296E7.1, ZNF414, TRIM69, RP11-2I17.1, CDKL1, C9orf78, PCDHGB6, SULT1A1, LRRC37A, SUZ12P1, EFR3B, ZNF483, CNR2, ABHD18, ME2, RP11-428P16.2, HS3ST1, ADNP,
BCORP1, GPLD1, GDNF, FAM184B, C16orf54, SCUBE1, ZNF66, MRPS23, CEP41, CDC42SE1, LMOD3, GFOD1, CTB-50L17.14, FOXP1, ARL17B, NTNG1, BCDIN3D, CTD-2022H16.3, HNRNPA3P4, TUBE1, PCDHB1, RP4-575N6.2, TWIST1, RBBP5, HMGN1P14,
EFCAB11, ZSWIM1, VAMP2, MTHFD2P1, BTN3A2, BAP1, RP11-532L16.1, SLC30A4, RP11-109N23.5, RO60, DAAM1, ZNF527, HYCC2, ZNF404, BTBD7P1, FOXD4, TOX4, CRPPA, ZNF426, DNASE1, BTG4, RP11-358L22.2, UBE2D4, RHOXF2B, TSLIG1,
CCNDBP1, MARVELD3, KRTAP5-4, CEP152, RP11-312J18.5, GDAP2, RP11-111M22.2, RP4-673D20.6, CH507-396I9.7, HOMER2, POFUT4, RP11-386M24.4, NOCT, GTF2H5, SLC25A48, STK31, TMEM68, USF1, GJD2, RP11-179A10.2, RP11-93O17.2, DNAJB7, PARD6G, SERAC1, UBTFL9,
LGI1, SMIM19, MDGA2, SENP5, ACTG1P19, SEC63P2, BACH2, RP11-447H19.1, GSTM3, SLC13A1, MAST3, ZC3HAV1, TCEAL6, ZDHHC15, FAM110B, TNFRSF25, PPIL6, LCMT2, SLC29A4, RP11-29O13.1, RP11-941H19.1, ZNF891, APOBEC3D, PTBP1P, EEF1B2P3
